# 17823660-TableS2

Organism: Homo sapiens
Source: Harmonizome dataset GeneSigDB Published Gene Signatures
Set type: PubMedID
Association: gene-PubMedID associations by PubMedID of publication reporting gene signature
Measurement: association by data aggregation

Genes (451):
ABCA6, ABCA8, ABCC3, ABHD14A, ACO1, ACOX2, ACOX3, ADAM28, ADARB1, ADH1B, ADIPOQ, AIM2, AKR1B1, AKR1C3, ALDH3B2, ALG13, AMOT, ANK2, ANKRD28, ANXA8, AOC3, APOD, AQP3, ARHGEF6, ATOX1,
ATP10B, ATP6V1B2, ATXN3, B2M, BBOX1, BGN, BMERB1, BRCA2, BRD2, BTG3, BTRC, C7, CA12, CA2, CA6, CAND2, CASP1, CASP3, CASP7, CBR1, CCHCR1, CCL13, CCL17, CCL18, CCL27,
CCN5, CCN6, CCNE1, CCNE2, CCR6, CCT4, CD1B, CD1C, CD1E, CD86, CDC42, CDC42EP3, CDH1, CDHR1, CDK14, CDK7, CEP152, CFB, CFD, CFP, CHRDL1, CHST3, CILP, CKAP4, CKMT1A,
CKMT2, CLCA2, CLDN5, CLEC10A, CLEC2B, CLEC2D, CLEC3B, CLN5, CLTB, CMA1, COL14A1, COL1A2, COL6A1, COMP, CP, CPA3, CPE, CPZ, CREB3L2, CRYBG3, CRYZ, CSF2RA, CTIF, CTNND1, CTSG,
CXADR, CXCL10, CYP2J2, CYP7A1, DAB2, DAP, DAPK1, DCTN5, DDAH2, DDR1, DEGS1, DESI1, DHCR24, DNAJA1, DNAJB6, DNM1, DPT, DR1, DSG1, DSP, DST, DUSP14, DYNLL1, DYNLT1, DYNLT3,
ECM2, EEF1AKMT3, EFEMP2, EIF2S1, EIF4G1, EIF4G2, ELN, EML1, EMP2, ENPP4, ENTPD1, ENTPD4, ERBB3, ERH, EXOSC2, F13A1, F5, F8, FABP4, FADS1, FBLN1, FBLN2, FBLN5, FBN1, FBXL2,
FCGR2B, FCMR, FEZ1, FGFR1, FHL1, FOLR2, FOS, FRZB, FUCA1, FZD1, GADD45A, GADD45B, GBP1, GBP2, GGCT, GJA9, GJB5, GLCE, GMPR, GNAQ, GNE, GPC3, GPD1, GPER1, GPRC5B,
GRAP2, GSTM5, GTF3C1, GUCA1A, H1-2, H2AC16, H2AC19, H2AC6, H2BC12, H2BC13, H2BC15, H2BC21, H2BC4, H2BC5, H2BC6, HDC, HEPH, HES1, HEXA, HIRA, HLA-A, HLA-B, HMGCR, HMGCS2, HR,
HRAS, HS2ST1, HSBP1, HTRA1, IDO1, IFI16, IFI27, IFI30, IFI35, IFI44, IFI44L, IFI6, IFIT1, IFIT3, IFITM1, IFITM3, IGF1, IGF2, IL11RA, IL1RN, IL5, INPP1, IRF1, IRF7, ISG15,
ISG20, ISLR, ITFG2, ITPKB, ITPR1, JCAD, JUNB, KATNA1, KCNJ15, KCTD7, KHDRBS3, KIAA0513, KIF3B, KLF10, KRT1, KRT10, KRT2, KRT5, KRT6A, LAIR2, LAMA2, LARGE1, LDHA, LDLRAD4, LGALS3BP,
LILRA3, LILRA6, LMNB1, LMO1, LPL, LRRC17, LTB4R, LY6E, LY86, MAK16, MALL, MAP2, MAP4, MAP4K1, MAP7, MAPRE2, MARCO, MEG3, MFAP4, MIR24-1, MMP14, MMP2, MNAT1, MON2, MR1,
MRC1, MSC, MT1B, MT1F, MT1G, MT1H, MT1JP, MT3, MTDH, MTREX, MX1, MX2, MXRA7, MXRA8, MYC, MYH11, MYL6, MYO7A, MYRIP, N4BP1, NAAA, NAGA, NBAS, NCALD, NEAT1,
NEB, NFATC2IP, NGFR, NINL, NMI, NMU, NOP16, NOS2, NOVA1, NTRK2, NTRK3, OAS1, OAS2, OLFML1, OSR2, OVGP1, P2RY14, PADI2, PAH, PCBP2, PCDH1, PCGF2, PCOLCE, PDE4DIP, PDGFRL,
PDPN, PFDN4, PFDN6, PHB1, PIAS2, PIP, PIP4K2A, PLAAT4, PLAGL1, PLCE1, PLCH2, PLD1, PLIN1, PLSCR1, PMS2P3, POU6F2, PPARG, PPP2R5E, PRAF2, PRDX6, PRKAB1, PRKCQ, PSMA1, PSMA3, PSMC1,
PSMC2, PSME2, PTH1R, PTHLH, PTP4A1, PTPN13, PTPN3, PTPN9, PTPRZ1, PUM3, RAMP1, RAN, RARRES1, RASGRP2, RASSF1, RBCK1, RCC1, RECK, RELN, RGPD6, RHOBTB1, RIN1, RNASE1, RRAGD, RSAD2,
RTN1, S100A8, SAA1, SAR1A, SCARB2, SCGB1D2, SCGB2A1, SCGB2A2, SCO2, SDC2, SECTM1, SEMA5A, SEPTIN11, SEPTIN6, SERPINA5, SERPINB5, SERPINB8, SERPINF1, SLC31A2, SLC46A3, SLIT3, SNPH, SOX13, SRPX, ST3GAL1,
ST8SIA1, STARD5, STAT1, STMN2, STS, STX6, SUGP1, SV2B, SVEP1, TAP1, TAP2, TBCD, TCF3, TENM1, TESK2, TFAP2C, TFF3, TGFBI, TGM2, TIMM17A, TMEM63A, TMEM87A, TNK2, TNNT1, TNXA,
TOMM7, TP53I11, TPI1, TPM2, TPSD1, TTC39A, TTLL1, TTLL5, TUBB2B, TUBB4B, TYMP, UBC, UBE2L6, UCHL3, VEGFC, VSNL1, WARS1, YARS1, YWHAZ, ZMYND8, ZNF101, ZNF185, ZNF266, ZNF37A, ZNF423,
ZNF783

Study: PMID:17823660
Link: http://genesigdb.org/genesigdb/signaturedetail.jsp?signatureId=17823660-TableS2
